Organism: Mus musculus
Source: Gene Ontology annotations
Aspect: biological process
Evidence codes: IEA electronic annotation; IGI genetic interaction; IMP mutant phenotype; ISO sequence orthology

Genes annotated directly (7):
- Foxe3 (forkhead box E3): involved in, IMP PMID:17064680
- Hif1a (hypoxia inducible factor 1, alpha subunit): acts upstream of or within, IGI with Vhl PMID:22627278
- Hipk1 (homeodomain interacting protein kinase 1): involved in, IMP PMID:20579985
- Hipk2 (homeodomain interacting protein kinase 2): involved in, IMP PMID:20579985
- Pax6 (paired box 6): involved in, IEA; ISO
- Pitx2 (paired-like homeodomain transcription factor 2): involved in, IEA; ISO
- Vhl (von Hippel-Lindau tumor suppressor): acts upstream of or within, IGI with Hif1a PMID:22627278; IMP PMID:22627278

GO term: iris morphogenesis
The process in which the iris is generated and organized. The iris is an anatomical structure in the eye whose opening forms the pupil. The iris is responsible for controlling the diameter and size of the pupil and the amount of light reaching the retina.
Identifier: GO:0061072
Parent terms: is a anatomical structure morphogenesis; part of camera-type eye morphogenesis
